Organism: Homo sapiens
Source: miEAA, NPInter mature

microRNAs (25):
hsa-miR-328-3p hsa-miR-5195-3p hsa-miR-423-5p hsa-miR-149-3p hsa-miR-7-2-3p hsa-miR-3184-3p hsa-miR-6835-3p hsa-miR-296-3p hsa-miR-491-3p hsa-miR-199a-5p hsa-miR-145-3p hsa-miR-4500 hsa-miR-1224-3p hsa-miR-125a-3p hsa-miR-3064-3p hsa-miR-4319 hsa-miR-205-5p hsa-miR-136-3p hsa-miR-199b-5p hsa-miR-6504-3p hsa-miR-330-3p hsa-miR-193b-3p hsa-miR-4458 hsa-miR-125b-5p hsa-miR-532-3p

microRNA set: AC020663.1
